# signal transduction by protein phosphorylation

Organism: Homo sapiens
Source: miEAA, miRPathDB GO Biological process mature

microRNAs (53):
- hsa-miR-100-5p
- hsa-miR-101-3p
- hsa-miR-107
- hsa-miR-125a-5p
- hsa-miR-125b-5p
- hsa-miR-126-3p
- hsa-miR-128-3p
- hsa-miR-132-3p
- hsa-miR-133b
- hsa-miR-135a-5p
- hsa-miR-138-5p
- hsa-miR-139-5p
- hsa-miR-140-5p
- hsa-miR-141-3p
- hsa-miR-144-3p
- hsa-miR-145-5p
- hsa-miR-146a-5p
- hsa-miR-181a-5p
- hsa-miR-182-5p
- hsa-miR-185-5p
- hsa-miR-196b-3p
- hsa-miR-199a-3p
- hsa-miR-199a-5p
- hsa-miR-19a-3p
- hsa-miR-200a-3p
- hsa-miR-200b-3p
- hsa-miR-200c-3p
- hsa-miR-203a-3p
- hsa-miR-205-5p
- hsa-miR-206
- hsa-miR-21-5p
- hsa-miR-214-3p
- hsa-miR-22-3p
- hsa-miR-223-3p
- hsa-miR-224-5p
- hsa-miR-26a-5p
- hsa-miR-27a-3p
- hsa-miR-27b-3p
- hsa-miR-29a-3p
- hsa-miR-29b-3p
- hsa-miR-31-5p
- hsa-miR-34a-5p
- hsa-miR-378a-3p
- hsa-miR-422a
- hsa-miR-429
- hsa-miR-451a
- hsa-miR-487b-3p
- hsa-miR-494-3p
- hsa-miR-574-3p
- hsa-miR-625-5p
- hsa-miR-9-3p
- hsa-miR-9-5p
- hsa-miR-96-5p
